Organism: Caenorhabditis elegans
Source: WormBase phenotype annotations

Genes whose perturbation gives this phenotype (1):
- mom-4 (Mitogen-activated protein kinase kinase kinase mom-4): (allele) WBPaper00003574

Phenotype: fewer body wall muscles
Any variation that results in a fewer than control number of body wall muscle cells.
Identifier: WBPhenotype:0002215
Parent terms: is a muscle missing
